GO term: transcription factor TFIIH core complex
Species: Gallus gallus
Database: Gene Ontology annotations
Description: The 7 subunit core of TFIIH that is a part of either the general transcription factor holo-TFIIH or the nucleotide-excision repair factor 3 complex. In S. cerevisiae/humans the complex is composed of: Ssl2/XPB, Tfb1/p62, Tfb2/p52, Ssl1/p44, Tfb4/p34, Tfb5/p8 and Rad3/XPD.
Identifier: GO:0000439
Synonyms: core TFIIH complex; SSL2-core TFIIH complex
Parent terms: is a RNA polymerase II transcription regulator complex
Child terms with annotated genes: core TFIIH complex portion of holo TFIIH complex (2)
Aspect: cellular component
Evidence codes: IBA biological aspect of ancestor; IEA electronic annotation

Genes annotated directly: part of, IEA (6):
- MNAT1 (MNAT1, CDK activating kinase assembly factor)
- CDK7 (cyclin dependent kinase 7)
- A0A8V0X4X9
- ERCC3 (ERCC excision repair 3, TFIIH core complex helicase subunit)
- GTF2H2 (general transcription factor IIH subunit 2)
- CCNH (cyclin H)

Genes annotated directly: part of, IEA; IBA (4):
GTF2H3 GTF2H1 A0A8V0X772 GTF2H5
